# copanlisib

Organism: Homo sapiens
Source: DrugCentral

Targets (5):
- MTOR (mechanistic target of rapamycin kinase): inhibitor; pIC50 7.35; kinase
- PIK3CA (phosphatidylinositol-4,5-bisphosphate 3-kinase catalytic subunit alpha): inhibitor; mechanism of action; pIC50 9.301; kinase
- PIK3CB (phosphatidylinositol-4,5-bisphosphate 3-kinase catalytic subunit beta): inhibitor; pIC50 8.432; kinase
- PIK3CD (phosphatidylinositol-4,5-bisphosphate 3-kinase catalytic subunit delta): inhibitor; mechanism of action; pIC50 9.155; kinase
- PIK3CG (phosphatidylinositol-4,5-bisphosphate 3-kinase catalytic subunit gamma): inhibitor; pIC50 8.194; kinase
